Gene list: MP_ABNORMAL_RESPONSE_TO_NEW_ENVIRONMENT
Species: Mus musculus
Database: MSigDB 2026.2.Mm, Mammalian Phenotype Ontology
Description: altered behavioral reaction associated with placing an animal in a new location
Exact source: MP:0001413

Members (683):
Fmr1, Npas3, Slc25a15, Ifit1bl2, Zbtb12, Stxbp5, Atp6v1c1, Nsd3, Mmaa, Camk2a, Gdf5, Rtraf, Tent5a, Cyrib, Spart, Lcorl, Barx1, Slitrk2, Nps, Tbx22, Dbn1, Pank2, Cecr2, Fndc3a, Cyp19a1,
Kcnq2, Krt8, Ppie, Htr4, S100a1, Cacna2d1, Lrrtm1, AU040320, Mybpc3, Zfp280c, Tspan7, Actr5, Prss55, Tm4sf20, Wee2, Isca1, Cpe, Kynu, Tbc1d30, Pitx3, Slc6a7, Hcn1, Tomt, Otub1, Adk,
Npy1r, Nr2e1, Dhx16, Cd5l, Kif3b, Pgam5, Trarg1, Cdyl2, Fuca1, Enpp1, Vldlr, Pde10a, Focad, Hdgfl3, Gatm, Wdhd1, Gsta4, Pspc1, Mylip, Notch3, Cited4, Fam3b, Elovl4, Trh, Mllt6,
Slc18a2, Il17ra, Kcnb1, Rnf10, Pah, Myo10, Mapk11, Adcyap1, Stx16, Dscaml1, Morc3, Zfp710, Rimoc1, Ralbp1, Gm5134, Nab2, Cntnap2, Thnsl2, P2rx5, Zfp503, Slc25a1, Pbx3, Slc2a5, Dcaf11, Trpc1,
Fhip1b, Rhoq, Arhgef9, Pkn2, Prdm5, Tlr13, Ccdc124, Ebna1bp2, Sipa1l1, Asb7, Pde1b, Nhs, Auts2, Ubac2, Cacna1g, P2rx2, Kcnq3, Art1, Abhd13, Gars1, Mir203, Cacng8, Parp4, Vamp4, Slc6a3,
Bzw2, Tor3a, Snhg14, Bltp2, Hprt1, Garem2, Sertad3, Cyp4b1, Sirt4, Mstn, Foxred2, Zdhhc8, Camkv, Shank3, Gbx1, Drd3, Txlna, Opalin, Cav1, Ankle2, L2hgdh, Pramel1, Drd1, Ophn1, Ube3c,
Dtnbp1, Man2b1, Rufy4, Acaa2, Rab3gap1, Kifc1, Tor1a, Tmed6, Dync1li1, Shank1, Erc2, Cyp21a1, Igsf9b, Acsm1, Bace1, Bmp10, Rab3ip, Tenm1, Gm15551, Zc2hc1a, Elmod2, Nemp2, Mon1a, Pla2g6, Exoc1,
Ccdc88a, Nedd4l, Ppt1, Atp1a2, Grm1, Nrsn1, Plaur, Spn, Tppp, Plau, Prkaa2, Adh5, Gpr88, Fgf23, Ttl, Serac1, Cyp7a1, Slc8b1, Xkr4, Usp31, Cbr3, Rab11fip4, Kcnj11, Plcd4, Zfp451,
Abl2, Ckb, Cx3cl1, Prrt1, Elapor1, Tox3, Unc80, Pfn2, Cdk12, Crocc, Dlgap4, Zfhx2, Kcnj15, Ppfia3, Stard10, Arih1, Gsk3b, Chrna4, Ncam2, Dpp9, Acad8, Cdk8, Pde4b, Prkag2, Xrcc5,
Dnal4, Hecw1, Tex36, Cox7a2l, Myg1, Nectin4, Nr2f1, Syk, Cystm1, Cox4i1, Ttbk1, Cabp1, Gnao1, Lin28b, Nphp1, Plxna4, Atg2b, Rorb, C2cd2l, Lifr, Adora2a, Dtx1, Pcsk9, Ykt6, Vps13b,
Cplx2, Trp53inp2, Rasa3, Slc10a5, Bach2, Prkn, Trf, Pkd2l2, Susd4, Tpgs2, Dennd5b, Chl1, Atp2b1, Slc5a5, Nars2, Atxn1, Foxp2, Itsn2, Dcaf12, Gnas, Drd4, Slc9a1, Cacna1c, Dnmt3a, Chrd,
Lbr, Acot3, Hlcs, Kcnj10, Capn12, Zyg11b, Sstr2, Rtl4, Lsamp, Stt3b, Zfp282, Gnb1l, St8sia2, Mboat2, Slc44a3, Als2, Parp8, Sox21, Chrnb2, Cnih2, Pstpip2, Ndufaf5, Usp38, Pdcd6ip, Rimklb,
Rnf44, Aqp1, Poc5, Marchf6, Sptb, Bdnf, Foxe3, Cyb5d2, D630045J12Rik, Trappc9, Ptchd1, Rybp, Gsk3a, Tmem176a, Ubqln4, Coa8, Ube3a, Nlgn3, Fam161a, Fer, Grin1, Cacna1b, Wfs1, Grid2, Bnip1,
Hdac1, Setd2, Fcsk, Cnr1, Fam53c, Kdm3b, Adipor1, Mrps12, Zhx3, Nrg3, Dnajb3, Ccdc14, Armcx1, Mgst2, Hormad2, Slc4a10, Zfp219, Mapk8ip2, Pip5k1c, Slc1a1, Ttll4, Lrrn1, Aspa, Atp13a3, Uroc1,
Svbp, Bnipl, Adora1, Tmprss6, Glrb, Notum, Fyn, Esr2, Ehmt1, Fpr3, Atp9a, Hif1an, Cfap57, Adnp2, C8a, Sema3f, Fads1, Ercc2, Mrps5, Slc4a1ap, Map1b, Vdr, Gabra1, Retreg1, Ifng,
Zfp39, Il21r, Plaat5, Rapgef2, Grin2a, Hdc, Hrh1, Wars1, Plcb4, Myh1, Ccdc9b, Cadps2, Arx, Apoe, Foxd4, Chchd10, Thoc6, Shisa7, Eif4a2, Cbarp, Adra1b, Eif2a, Stxbp1, Gtf2i, Gatad2b,
Kif1b, Eftud2, Cyb561, Pebp1, Ptprf, Tyw1, Hmga2, Ubqln2, Cdk5rap3, Prss2, Gad2, Atxn7l1, Snx14, Hhatl, Chst14, Pfdn1, Sfxn1, Rgs7, Phf6, Cdh23, Tanc2, Dlgap1, Npc1, Mpst, Cenpt,
Elovl6, Cers5, Ipo7, Clptm1, Usp54, Il18rap, Radil, Srbd1, Nxn, Arl2bp, Tram1, Ephb1, Med4, Tmem67, Dapl1, Iqsec2, Trmt1l, Ntan1, Spg11, Mrgprb2, Wdr45, Nae1, Tph2, Gtpbp2, Krt86,
Slc46a3, Lepr, Gria2, Cth, Acmsd, Myt1l, Tpp1, Nav2, Brinp1, Tmem240, Cnksr2, Rps20, Relch, Cstdc2, Baz1a, Fosb, Tbck, Zfhx4, Epdr1, Kmo, Kcnb2, Crx, Adcy3, Fnip1, Npy,
Dytn, Sh3kbp1, Zfyve19, Tube1, App, Calm1, Hgsnat, Ky, D16Ertd472e, Mdh1, Sppl3, Clock, Chn1, Tmod2, Stub1, Ubn2, Sh3gl2, Actl6a, Ppp1r9b, C7, Sun2, Kcnt1, Rtn4r, Arsg, Crip3,
Maz, Slc6a4, Minar2, Nono, Ankrd65, Atad2b, Arid1b, Champ1, Bnc2, Abca2, Gria4, Atxn3, Rnf135, Atp1a3, Sypl1, Kcna6, Tbr1, Cfap418, Tiam1, Clcn3, Vgf, Hipk2, Alg6, Bok, Atp6v0b,
Fgd3, Prdm12, Ccnt1, Hnrnpc, F2, Bccip, Haao, Satb1, Prg4, Gabra2, Fzd1, Thra, Tmem216, Serpini1, Abhd4, Gpr153, Mfng, Cib3, Fancm, Abcd4, Mbd5, Gabrb2, Slc17a8, Colec10, Ctsa,
Htr5a, Med25, Crybg1, Itsn1, Aspscr1, Sorbs2, Grm8, Cct3, Ncs1, Htt, Tmem14a, Zgrf1, Bmp3, Kng2, Trex1, Agtr2, Tti2, Ttll13, Tmem59, Ppp2r5c, Atp1a1, Il33, Atn1, Rfxank, Depdc1a,
Areg, Bbs4, Dcaf5, Hexb, Maged1, Sp4, Ckmt1, Gal3st1, Pigk, Slitrk4, Lnpep, Kcnd3, Csnk1g1, Ptms, Nipal3, Ddx24, Abhd17c, Jak3, Sgsh, Chp2, Fbxo9, Cnrip1, Plat, Dnajc5b, Frmd3,
Cdkal1, Ablim3, Atp8b1, Cyp27b1, Dguok, Atpaf1, Bcl2l15, Trib2, Ephb2, Cerkl, Lrit3, Zmiz2, Clcn1, Elovl5, Canx, Pcdha2, Ppp4r2, Sh3rf1, Il2ra, Zbed4, Apba2, Dlat, Slc17a5, Ctsm, Ppl,
Gigyf2, Cdh2, Ap4e1, Map6, Fam120a, Itch, Aaas, Gria1, Gpr141b, Ralgapa1, Lama1, Mgat1, Ppfia4, Mtif3, Adgrb1, Lep, Trim61, Usp29, Rnf115, Cdc27, Iqgap1, Mettl14, Ipo8, Disc1, Crtc1,
Hnrnph2, Msi2, Htr2c, Tg, Clptm1l, Neurod2, Kcnj6, Cers6, Opa1, Tox2, Sez6l, Igf2bp1, Lamp5, Unc45a, Tdp1, Cdh18, Bpifb4, Oprl1, Prmt8, Arg2, Syt9, Stim1, Ftl1, Epb41l1, Rnf223,
Eya3, Snap25, Trim66, Pex19, Mapt, Gtf2ird1, Slc12a6, Tbc1d7
